Organism: Homo sapiens
Source: miEAA, NPInter mature

microRNAs (7):
- hsa-miR-124-3p
- hsa-miR-25-3p
- hsa-miR-32-3p
- hsa-miR-363-3p
- hsa-miR-367-3p
- hsa-miR-92a-1-5p
- hsa-miR-92b-3p

microRNA set: CNEP1R1
